Gene set: Bile duct proliferation
Species: Homo sapiens
Database: Enrichr library DisGeNET
Set type: genes associated with a disease
Resource: https://www.disgenet.org

Genes (20):
ABCB4, ASPH, CC2D2A, CD209, CEP290, DCDC2, GDF15, HSD17B4, MKS1, NPHP3, PHKG2, PKHD1, POLG, RMC1, RPGRIP1L, SPP1, TGFB1, TGFB2, TMEM216, TMEM67
